Organism: Drosophila melanogaster
Source: Gene Ontology annotations
Aspect: biological process
Evidence codes: IEP expression pattern; IGI genetic interaction; IMP mutant phenotype; TAS traceable author statement

Genes annotated directly (74):
- chinmo (Chronologically inappropriate morphogenesis): involved in, IGI with lncRNA:let7C PMID:22814608; IMP PMID:22814608
- ssh (slingshot): involved in, IMP PMID:15572110
- mud: involved in, TAS PMID:10884435; IMP PMID:8790424
- Dll (Distal-less): involved in, IMP PMID:22307614
- Lis-1 (Lissencephaly-1): involved in, IMP PMID:11056531
- Mgat1 (Mannosyl (alpha-1,3-)-glycoprotein beta-1,2-N-acetylglucosaminyltransferase): involved in, IMP PMID:16522637
- drosha (drosha): involved in, IMP PMID:24474768
- trio (trio): involved in, IMP PMID:18267091
- SMC1 (Structural maintenance of chromosomes 1): involved in, IMP PMID:18267091
- bun (bunched): involved in, IMP PMID:19328837
- myo (myoglianin): involved in, IMP PMID:21685919
- shot (short stop): involved in, IMP PMID:12571111
- dati (datilografo): involved in, IMP PMID:25291190
- robl (roadblock): involved in, IMP PMID:12571111
- LpR1 (Lipophorin receptor 1): involved in, IMP PMID:36071487; IMP PMID:41604263
- usp (ultraspiracle): involved in, IMP PMID:20027309; IMP PMID:23160410
- toy (twin of eyeless): involved in, IMP PMID:19901536
- ftz-f1 (ftz transcription factor 1): involved in, IMP PMID:20027309
- tap (target of Poxn): involved in, IMP PMID:27385016
- babo (baboon): involved in, IMP PMID:12581521; IMP PMID:21685919
- Dhc64C (Dynein heavy chain 64C): involved in, IMP PMID:11056531
- pasha (partner of drosha): involved in, IMP PMID:24474768
- orion (orion): involved in, IMP PMID:33758182
- tsr (twinstar): involved in, IMP PMID:15572110
- Eph (Eph receptor tyrosine kinase): involved in, IMP PMID:16613832
- Uba1 (Ubiquitin activating enzyme 1): involved in, IMP PMID:18267091
- tll (tailless): involved in, IMP PMID:20027309
- twf (twinfilin): involved in, IMP PMID:20410372
- ebo (ellipsoid body open): involved in, IMP PMID:8790424
- ab (abrupt): involved in, IMP PMID:23160410
- stan (starry night): involved in, IMP PMID:12571111
- dac (dachshund): involved in, IMP PMID:10821764; IEP PMID:10903173; IMP PMID:10903173; IMP PMID:15818552
- Tao (Tao): involved in, IMP PMID:21248138
- robo3 (roundabout 3): involved in, IMP PMID:16003521
- Dscam1 (Down syndrome cell adhesion molecule 1): involved in, IMP PMID:15339648; IMP PMID:15339649; IMP PMID:17581959; IMP PMID:17851526; 3 more
- enok (enoki mushroom): involved in, IMP PMID:11231125
- Ephrin (ephrin): involved in, IMP PMID:16613832
- EcR (Ecdysone receptor): involved in, IGI with babo PMID:12581521; IGI with Smox PMID:12581521; IMP PMID:20027309; IMP PMID:23160410
- cas (castor): involved in, IGI with nob PMID:11335107; IGI with drl PMID:11335107; IMP PMID:11335107
- ey (eyeless): involved in, IEP PMID:10903173; IMP PMID:10903173; IMP PMID:11153010; IMP PMID:19666017; 1 more
- Ptpmeg (Protein tyrosine phosphatase Meg): involved in, IMP PMID:17138662
- bsk (basket): involved in, IMP PMID:26586184
- mbm: involved in, IMP PMID:15375215; IMP PMID:8790424
- LpR2 (Lipophorin receptor 2): involved in, IMP PMID:36071487; IMP PMID:41604263
- lncRNA:CR32730 (long non-coding RNA:CR32730): involved in, IMP PMID:41472614
- Mcm3 (Minichromosome maintenance 3): involved in, IMP PMID:27283469; IMP PMID:8790424
- Actbeta (Activin-beta): involved in, IMP PMID:12581521
- Smox (Smad on X): involved in, IMP PMID:12581521
- Hr51 (Hormone receptor 51): involved in, IMP PMID:20027309; IMP PMID:20122139; IMP PMID:22921367
- CkIIbeta (Casein kinase II beta subunit): involved in, IMP PMID:12406573; IMP PMID:16530986
- ced-6 (ced-6): involved in, IMP PMID:16772168
- Fmr1 (Fragile X messenger ribonucleoprotein 1): involved in, IMP PMID:15215302
- DAAM (Dishevelled Associated Activator of Morphogenesis): involved in, IMP PMID:26180192
- MCPH1 (Microcephalin): involved in, IMP PMID:17895362
- Git (G protein-coupled receptor kinase interacting ArfGAP): involved in, IMP PMID:25792865
- Dab (Disabled): involved in, IMP PMID:36071487
- mbt (mushroom bodies tiny): involved in, IMP PMID:9811608
- RhoGAPp190 (Rho GTPase activating protein p190): involved in, IMP PMID:11672527
- vap (vacuolar peduncle): involved in, IMP PMID:8790424
- Nrg (Neuroglian): involved in, IMP PMID:16268990; IMP PMID:8790424
- Frl (Formin-like): involved in, IMP PMID:26801180
- CG17739 (uncharacterized protein): involved in, IMP PMID:41604263
- rg (rugose): involved in, IMP PMID:23100440
- eas (easily shocked): involved in, IMP PMID:11691997; TAS PMID:12671643; IMP PMID:15766757
- ecd (ecdysoneless): involved in, IMP PMID:23160410
- Fas2 (Fasciclin 2): involved in, IMP PMID:11807033; IMP PMID:23160410
- mir-let7 (let-7): involved in, IMP PMID:23160410
- lncRNA:let7C (let-7 Complex): involved in, IMP PMID:22814608
- robo2 (roundabout 2): involved in, IMP PMID:16003521
- PsGEF (Protostome-specific GEF): involved in, IGI with Rac1 PMID:19422675
- Rrp40 (Ribosomal RNA processing 40): involved in, IMP PMID:32645003
- Appl (beta amyloid protein precursor-like): involved in, IMP PMID:25609621
- drl (derailed): involved in, TAS PMID:20004982
- Src64B (Src oncogene at 64B): involved in, IMP PMID:14608664

GO term: mushroom body development
The process whose specific outcome is the progression of the mushroom body over time, from its formation to the mature structure. The mushroom body is composed of the prominent neuropil structures of the insect central brain, thought to be crucial for olfactory associated learning. These consist mainly of a bulbous calyx and tightly packaged arrays of thin parallel fibers of the Kenyon cells.
Identifier: GO:0016319
Parent terms: is a animal gross anatomical part developmental process; part of brain development
